Transcription factor: AHR (aryl hydrocarbon receptor)
Species: Homo sapiens
Database: ChEA3 tissue library, liver
Content: genes co-expressed with the factor in samples of this tissue

Co-expressed genes (299):
MPDZ TMEM106B LARP4 MAP3K2 SLC1A2 RANBP3L ITCH LMBRD2 CPEB3 NIPAL1 KLF12 RALGPS2 SLC7A2 ABCA8 HOOK1 TMEM170B ATP13A3 ECM2 FNDC3A SORL1 CRPPA RALGAPA1 ACOX1 ABCA6 FGD4
ABCD3 AGMO ZBTB44 C9orf72 MYO1B ASPA AKAP6 ARHGEF12 LEPR A1CF NADK2 IL1RAP PANK1 MKLN1 SLC10A5 SOCS6 CLPX GYS2 TOM1L1 SOX5 CDC37L1 FAM8A1 NFE2L2 TBCEL PSD3
HNF4G NR5A2 HIVEP1 APOL6 CTNNA3 AP000445.1 HLF FAM110C CDC14B LRRC55 CYP2C58P SLCO1B1 MASP1 USF3 RP11-407N17.3 SLC30A1 LRP6 KLHL24 TLCD4 NAB1 MIA2 SLC2A2 PUS10 ARHGAP12 SNX13
GLYATL3 TUT7 EVI5 DBT ACADSB DPYD NUGGC NR3C2 MAPK8 UTS2B COLEC10 DOP1A HIPK3 ITGA9 SECISBP2L ADGRL2 SRD5A1 CYP39A1 SEC24B FBXO28 NCOA2 ALDH6A1 ZBTB10 FBXL4 ABCA9
ZFYVE16 SLC38A2 EBAG9P1 WDR72 UBTFL10 OXR1 ATXN7 F13B PLPP6 MTND4P20 TOGARAM1 RP11-6J24.3 KLHL15 NAA30 ADH1B KLF9 UBR3 TNKS2 FERMT2 ZNRF2 SELENOI MICU3 SMIM13 LPIN2 EDNRB
GTF2A1 DNAJC19P5 KCNT2 SMARCA2 NHLRC2 CTD-2560C21.1 CYP7B1 RUNDC3B ENTPD5 AQP9 SLC35D1 PKN2 MTUS1 SLC22A10 CNOT6L NDUFS1 CFL2 MTHFD1 AADACL2 FMO5 KLHL28 RP11-472F19.1 AKAP11 AADACP1 GBP1
CPS1 PPM1A COBLL1 SUMO2P19 KB-1205A7.1 CEPT1 CTD-2545G14.2 TTC39B PDE3B ACADM ZFP91 CPEB4 RNF152 STYX ATOSA CTC-325H20.7 NDFIP1P1 ZBTB33 SLC35A3 VWA8 BMPER PPARGC1A SYDE2 DCUN1D4 RPS27P1
ATP11C ARHGAP42 MIGA1 GCNT1P3 GNE ACVR1C PIK3R1 FOXO1 PLPP3 RBAK ANGPTL1 PLEKHA1 AADAC PRRG4 RP11-400G3.5 NECTIN3 RNF180 AC005336.4 FRRS1 RP11-12D24.6 NR1D2 TAPT1 MMUT OR5AK4P FHIP2A
GAREM1 ARHGEF26 LIN7A MBNL2 CP ZCCHC2 SETD7 CLDN12 BRWD1 PI4K2B OTUD4 ASPN PLSCR4 PCNX1 RCC2P7 NPM1P25 MBL2 ZNF510 KCTD9P4 HSPE1P19 CPNE3 WWP1 CYP3A43 MYRIP MBTD1
RFFL DPY19L4 BLTP3B ZSWIM6 ABCB11 SYF2P2 MTND4P19 MED13 PARP14 IFIT5 HSDL2 MTND4LP9 ANGPTL3 SLC38A4 AASS LONRF3 HYCC2 RBMXL1 ABCA10 TRAJ21 YTHDC2 DUSP16 HGF IKZF5 XRN1
DIAPH2 TRPM7 YPEL2 RORA TRAJ6 EPB41L4B AMD1P4 SLC2A12 F9 VCPIP1 GRAMD1C CILK1 AK3 RP11-621H8.1 TRAPPC8 PDLIM5 ZNF644 SH3D19 SCML1 TRAV40 RC3H1 TRAJ12 SMAD4 PPTC7 DICER1
SLC25A27 RP11-927P21.12 AGTR1 SIK3 PABIR1 PDZD8 PTPRD SULT2A1 ZNF24 SNIP1 ZNF790 CBR4 ADH6 CH17-219N22.1 DMGDH BIRC2 ABHD18 TRIM44 TDRD6 OTC LRRK2 LMO7 SEPSECS LIN7C
